regulation of melanin biosynthetic process
Homo sapiens, Harmonizome dataset GO Biological Process Annotations 2023

Any process that alters the frequency, rate or extent of the chemical reactions and pathways resulting in the formation of melanin. (Gene Ontology, GO_0048021)

Link: http://amigo.geneontology.org/amigo/term/GO_0048021
Set type: biological process
Association: gene-biological process associations from curated gene annotations
Measurement: association by literature curation

Genes (11):
- APPL1 (adaptor protein, phosphotyrosine interacting with PH domain and leucine zipper 1)
- ASIP (agouti signaling protein)
- ATP7A (ATPase copper transporting alpha)
- CDH3 (cadherin 3)
- CTNS (cystinosin, lysosomal cystine transporter)
- GIPC1 (GIPC PDZ domain containing family member 1)
- MFSD12 (major facilitator superfamily domain containing 12)
- OPN3 (opsin 3)
- RAPGEF2 (Rap guanine nucleotide exchange factor 2)
- TYRP1 (tyrosinase related protein 1)
- ZEB2 (zinc finger E-box binding homeobox 2)
